Lafora disease 1
Danio rerio, Alliance of Genome Resources disease annotations

A Lafora disease that has material basis in homozygous or compound heterozygous mutation in the EPM2A gene on chromosome 6q24.

Identifier: DOID:0070660
Synonyms: EPM2A; EPM2A-related condition; MELF1; myoclonic epilepsy of Lafora 1; progressive myoclonic epilepsy 2A
Parent terms: is a Lafora disease
Evidence codes: IEA electronic annotation

Associated genes (1):
- epm2a (EPM2A glucan phosphatase, laforin): implicated via orthology, IEA based on EPM2A (Hsa)
